npBAF complex
Homo sapiens, Gene Ontology annotations

A SWI/SNF-type complex that is found in neural stem or progenitor cells, and in human contains actin and proteins encoded by the ARID1A/BAF250A or ARID1B/BAF250B, SMARCD1/BAF60A, SMARCD3/BAF60C, SMARCA2/BRM/BAF190B, SMARCA4/BRG1/BAF190A, SMARCB1/BAF47, SMARCC1/BAF155, SMARCE1/BAF57, SMARCC2/BAF170, PHF10/BAF45A, ACTL6A/BAF53A genes. The npBAF complex is essential for the self-renewal/proliferative capacity of the multipotent neural stem cells.

Identifier: GO:0071564
Parent terms: is a SWI/SNF superfamily-type complex
Aspect: cellular component
Evidence codes: IBA biological aspect of ancestor; IDA direct assay; IEA electronic annotation; ISS sequence or structural similarity; NAS non-traceable author statement

Genes annotated directly (13):
- SMARCA2 (SWI/SNF related BAF chromatin remodeling complex subunit ATPase 2): part of, NAS PMID:8804307; ISS
- SMARCE1 (SWI/SNF related BAF chromatin remodeling complex subunit E1): part of, NAS PMID:8804307; ISS; IEA
- SMARCD3 (SWI/SNF related BAF chromatin remodeling complex subunit D3): part of, IDA PMID:18816825; NAS PMID:8804307; ISS; IEA
- SMARCC2 (SWI/SNF related BAF chromatin remodeling complex subunit C2): part of, NAS PMID:8804307; ISS; IBA
- SMARCC1 (SWI/SNF related BAF chromatin remodeling complex subunit C1): part of, NAS PMID:8804307; ISS; IBA; IEA
- PHF10 (PHD finger protein 10): part of, NAS PMID:8804307; IEA; ISS
- SMARCD1 (SWI/SNF related BAF chromatin remodeling complex subunit D1): part of, NAS PMID:8804307; ISS; IEA
- ACTL6A (actin like 6A): part of, IDA PMID:18816825; NAS PMID:8804307; ISS; IEA
- ARID1B (AT-rich interaction domain 1B): part of, NAS PMID:8804307
- SMARCA4 (SWI/SNF related BAF chromatin remodeling complex subunit ATPase 4): part of, IDA PMID:18816825; NAS PMID:8804307; ISS; IEA
- ARID1A (AT-rich interaction domain 1A): part of, NAS PMID:8804307; ISS
- ACTB (actin beta): part of, NAS PMID:8804307
- SMARCB1 (SWI/SNF related BAF chromatin remodeling complex subunit B1): part of, NAS PMID:8804307; ISS; IBA; IEA
